Organism: Xenopus tropicalis
Source: Alliance of Genome Resources disease annotations
Evidence codes: IEA electronic annotation

Associated genes (6):
- gnai1 (guanine nucleotide binding protein (G protein), alpha inhibiting activity polypeptide 1): implicated via orthology, IEA based on GNAI1 (Hsa)
- thumpd1 (THUMP domain containing 1): implicated via orthology, IEA based on THUMPD1 (Hsa)
- tnrc6b (trinucleotide repeat containing 6B): implicated via orthology, IEA based on TNRC6B (Hsa)
- ntng2 (netrin G2): implicated via orthology, IEA based on NTNG2 (Hsa)
- madd (MAP-kinase activating death domain): implicated via orthology, IEA based on MADD (Hsa)
- znf142 (zinc finger protein 142): implicated via orthology, IEA based on ZNF142 (Hsa)

Further genes annotated to more specific terms (14):
ap4e1 cnot1 cntnap2 f5 flvcr1 foxp2 gatm inpp4a mef2c polg sel1l setd1a setd1b ywhaz

Disease: speech disorder
A communication disorder that involves difficulty with the act of speech production.
Identifier: DOID:92
Synonyms: aprosodia; Aprosodic Speech; cluttering; dysglossia; dyslalia; rhinolalia
Parent terms: is a communication disorder
Child terms with annotated genes: AGAT deficiency (1); neurodevelopmental disorder with microcephaly, absent speech, and hypotonia (1); neurodevelopmental disorder with hypotonia, stereotypic hand movements, and impaired language (1); neurodevelopmental disorder with speech impairment and dysmorphic facies (2); Popov-Chang syndrome (1); neurodevelopmental disorder with growth impairment, quadriparesis, and poor or absent speech (1); progressive ataxia absent speech neurodevelopmental disorder with poor growth and dysmorphic facies (1); Vissers-Bodmer syndrome (1); speech-language disorder-1 (1); articulation disorder (5); mutism (1)
